Organism: Bos taurus
Source: Gene Ontology annotations
Aspect: cellular component
Evidence codes: IBA biological aspect of ancestor; IDA direct assay; IEA electronic annotation; IPI physical interaction

Genes annotated directly (6):
- G3X6P7: part of, IBA
- PPP4C: part of, IDA PMID:10026142; IPI PMID:10026142; IEA
- PPP4R1: part of, IEA
- PPP4R2: part of, IEA; IBA
- PPP4R3A: part of, IBA; IEA
- PPP4R3B: part of, IBA; IEA

GO term: protein phosphatase 4 complex
A protein serine/threonine phosphatase complex formed by the catalytic subunit of protein phosphatase 4 plus one or more regulatory subunits.
Identifier: GO:0030289
Parent terms: is a protein serine/threonine phosphatase complex
